# positive regulation of endothelial cell chemotaxis to fibroblast growth factor

Organism: Macaca mulatta
Source: Gene Ontology annotations
Aspect: biological process
Evidence codes: IEA electronic annotation

Any process that activates or increases the frequency, rate or extent of endothelial cell chemotaxis to fibroblast growth factor.

Genes annotated directly (2):
- FGF16 (fibroblast growth factor 16): involved in, IEA
- FGF18 (fibroblast growth factor 18): involved in, IEA

Identifier: GO:2000546
Parent terms: is a positive regulation of cell chemotaxis to fibroblast growth factor; is a regulation of endothelial cell chemotaxis to fibroblast growth factor; is a positive regulation of endothelial cell chemotaxis
Regulates: positively regulates endothelial cell chemotaxis to fibroblast growth factor
